Organism: Mus musculus
Source: DoRothEA, low-confidence levels D and E
Confidence scale: A (highest, curated) to E (lowest, predicted from motifs or co-expression)

Confidence E, positive mode of regulation (187):
Adam10, Akap9, Aplf, Arap2, Arfgef1, Arhgap12, Arhgap32, Arhgap5, Arid2, Arid4b, Ark2n, Atad2b, Atf7ip, Atp10b, Atxn2, Bcl11a, Bcl11b, Borcs5, Brd8, Brd8dc, Brwd1, Btbd8, Casp1, Ccdc186, Cd2ap,
Cgn, Chd6, Clcn3, Clint1, Cmtr2, Cpeb3, Crybg1, Csnk1g1, Ctnnd1, Dcp2, Dennd11, Dennd1b, Dennd2c, Dlg1, Dtx2, Duox1, Duoxa2, Dyrk2, E130308A19Rik, Eml2, Eomes, Epb41l4a, Epg5, Ercc6, Erlin1,
Ermp1, Etnk1, Exph5, Fam135a, Fam3d, Far1, Fbxo3, Fbxo34, Fbxw7, Fcho2, Frrs1, Gan, Gcnt3, Glcci1, Gpd2, Gramd1c, Grhl1, Helz, Hspa4l, Ifi208, Ifi213, Ifi214, Il2rg, Il7, Ipmk,
Itga2, Klf12, Klf5, Klf8, Lcorl, Lnx2, Lpar6, Lrba, Lrrc1, Mab21l3, Mal2, Map3k1, Marchf7, Mast4, Mbtd1, Mcm9, Med23, Morc3, Mpzl2, Mpzl3, Mreg, Msi2, Mtap, Mtf2, Ncoa2,
Nfe2l2, Nipal3, Npepps, Nr6a1, Nsd3, Nt5c2, Osbpl2, Osbpl3, Pard6b, Patj, Phc3, Phf6, Phip, Pign, Plch2, Plekha7, Plekha8, Prkaa2, Prom2, Ptbp3, Ptpn4, Pus10, Rab11fip1, Rab27b, Ralgps2,
Rasgrp1, Rassf5, Rbm41, Rcor1, Relch, Rfx7, Rnf141, Rnf146, Rnf217, Rsph3a, Rsph3b, Rtkn2, Satb1, Serinc5, Sesn1, Sh2d1a, Slc12a6, Slc35f5, Smad3, Snhg4, Ss18, Ston2, Strn, Stx17, Stxbp5,
Styk1, Suds3, Susd4, Synrg, Tab3, Tbl1xr1, Tet2, Tmem154, Tmem212, Tmod3, Tnrc6b, Trp53inp1, Trp63, Trps1, Ttc22, Tut7, Ubn2, Usp28, Vrk2, Wdr48, Wnt7b, Zbtb1, Zbtb33, Zbtb37, Zbtb44,
Zbtb5, Zdhhc13, Zdhhc20, Zdhhc21, Zfp457, Zfp595, Zfp654, Zfp738, Zfp953, Zkscan1, Zmat3, Zmym4

Transcription factor: Ikzf2 (IKAROS family zinc finger 2)
